Disease: Clark-Baraitser syndrome
Species: Danio rerio
Database: Alliance of Genome Resources disease annotations
Description: An autosomal dominant intellectual developmental disorder that has material basis in heterozygous mutation in the TRIP12 gene on chromosome 2q36.
Identifier: DOID:0080234
Synonyms: autosomal dominant intellectual disability 49; autosomal dominant mental retardation 49; Baraitser Syndrome; CLABARS; MRD49
Parent terms: is a autosomal dominant intellectual developmental disorder; is a hydrocephalus; is a syndrome; is a Facies; is a Growth Disorders; is a obesity
Evidence codes: IEA electronic annotation

Associated genes (1):
- trip12 (thyroid hormone receptor interactor 12): implicated via orthology, IEA based on TRIP12 (Hsa)
